# ICA-105665

Organism: Homo sapiens
Source: DGIdb

Targets (5):
- KCNQ1 (potassium voltage-gated channel subfamily Q member 1): TdgClinicalTrial
- KCNQ2 (potassium voltage-gated channel subfamily Q member 2): TdgClinicalTrial
- KCNQ3 (potassium voltage-gated channel subfamily Q member 3): TTD, TdgClinicalTrial
- KCNQ4 (potassium voltage-gated channel subfamily Q member 4): TdgClinicalTrial
- KCNQ5 (potassium voltage-gated channel subfamily Q member 5): TdgClinicalTrial
